Organism: Homo sapiens
Source: KEA3, PIPs library
Content: binding partners predicted by PIPs

Interacting proteins (17):
SOCS3, PTPN11, PIK3R2, PRKCI, RIN1, MATK, ABL2, STAT3, PLCG2, CRK, SH2D2A, VAV2, SLA2, SHC1, CBLB, SLA, PLCG1

Kinase: NTRK2 (neurotrophic receptor tyrosine kinase 2)
